adult spinal muscular atrophy
Rattus norvegicus, Alliance of Genome Resources disease annotations

A spinal muscular atrophy that is characterized by progressive muscular weakness and motor disability that typically presents in the third decade of life and has material basis in mutations in the SMN1 or SMN2 genes that are required for the survival of motor neurons.

Identifier: DOID:0050529
Synonyms: SMA4; spinal muscular atrophy 4; spinal muscular atrophy, adult form; spinal muscular atrophy, proximal, adult, autosomal recessive; spinal muscular atrophy, type IV
Parent terms: is a autosomal recessive disease; is a spinal muscular atrophy
Evidence codes: IEA electronic annotation

Associated genes (1):
- Smn1 (survival of motor neuron 1, telomeric): implicated via orthology, IEA based on SMN1 (Hsa)
